Gene set: cellular response to inorganic substance (GO:0071241)
Species: Caenorhabditis elegans
Database: WormEnrichr library Coexpression Predicted GO Biological Process 2018
Set type: genes predicted for the term from their co-expression with genes already linked to it

Genes (200):
trp-2, abts-3, gar-2, F54C9.7, odr-3, daf-5, daf-37, unc-43, camt-1, sulp-1, daf-38, sol-1, mod-1, unc-7, snn-1, clip-1, glc-3, dop-3, snt-4, flp-1, bug-1, unc-17, cpna-5, dop-1, unc-36,
egl-2, egl-36, nhr-6, unc-104, gar-1, dkf-2, hif-1, unc-41, pde-4, lgc-38, ser-7, npr-16, M03C11.1, gpcp-1, unc-18, twk-39, lite-1, ckk-1, pde-3, cwp-5, nlp-1, gpa-3, cal-2, lgc-41, scd-2,
unc-47, aex-6, rbf-1, qui-1, ceh-24, acy-2, acr-19, gpa-2, twk-17, npr-3, ckr-2, mgl-2, glr-5, npr-28, egl-21, marc-5, klu-1, flp-7, kin-1, pde-1, tyra-3, sng-1, kcc-2, dop-6, gnrr-4,
flp-17, klu-2, snt-3, flp-22, unc-25, ser-3, mec-1, gpa-7, F21D12.3, plc-1, K09E9.4, ins-17, rab-37, lgc-56, lgc-35, cho-1, flp-18, cal-4, unc-79, aex-3, egl-8, amt-3, gcy-15, npr-18, lgc-37,
flp-20, madd-4, snet-1, cdka-1, slo-2, kvs-1, grk-2, gbb-2, cha-1, jnk-1, npr-1, lgc-57, tbc-16, npr-27, mec-4, egl-3, unc-64, unc-77, lgc-46, nac-3, egl-23, unc-9, unc-103, flp-12, mec-9,
aat-5, unc-2, cab-1, cmk-1, ubc-17, odr-10, rga-6, lgc-30, kcnl-2, dyn-1, lin-14, ida-1, gbb-1, flp-9, ubc-21, glr-3, nca-2, twnk-1, ser-2, F10E7.9, eat-4, nlp-7, cpna-4, lgc-39, twk-7,
snt-7, trp-1, twk-43, nlp-14, avr-14, saeg-1, flp-13, sta-1, ser-4, ccb-1, olrn-1, dgk-1, egl-47, ncx-4, flp-8, flp-3, sbt-1, tbc-8, syd-1, unc-14, tom-1, unc-58, tpa-1, gpa-14, rimb-1,
ptl-1, lgc-58, twk-29, mgl-3, rab-3, unc-10, sad-1, snt-1, dop-2, pdfr-1, flp-21, unc-13, K11H12.9, tax-6, trk-1, egl-10, tyra-2, dop-5, lron-14, flp-11, tag-180, unc-80, lgc-50, cat-1, mec-18
